Gene list: mitochondrial respiratory chain complex I (GO:0005747)
Species: Caenorhabditis elegans
Database: WormEnrichr library GO Cellular Component 2018
Set type: genes annotated to a Gene Ontology cellular component

Genes (25):
C16A3.5 gas-1 lpd-5 ndua-12 ndua-2 ndua-5 ndua-7 ndua-8 ndub-2 ndub-3 ndub-5 ndub-8 nduf-5 nduf-6 nduf-7 nduf-9 ndus-8 nduv-2 nuaf-1 nuo-1 nuo-2 nuo-3 nuo-4 nuo-5 nuo-6
